GO term: diacylglycerol O-acyltransferase activity
Species: Xenopus tropicalis
Database: Gene Ontology annotations
Description: Catalysis of the reaction: acyl-CoA + 1,2-diacylglycerol = CoA + triacylglycerol.
Identifier: GO:0004144
Parent terms: is a acylglycerol O-acyltransferase activity
Aspect: molecular function
Evidence codes: IBA biological aspect of ancestor; IEA electronic annotation; ISS sequence or structural similarity

Genes annotated directly (3):
- dgat1 (diacylglycerol O-acyltransferase 1): enables, IEA; IBA
- dgat2 (diacylglycerol O-acyltransferase 2): enables, IEA; ISS; IBA
- mogat2 (monoacylglycerol O-acyltransferase 2, gene 1): enables, IEA; IBA

Genes annotated directly: enables, IBA (4):
mogat1, mogat2.2, mogat3, awat1
